Organism: Mus musculus
Source: miEAA, GO Annotations indirect mature

microRNAs (12):
mmu-miR-329-3p, mmu-miR-1901, mmu-miR-674-5p, mmu-miR-466i-3p, mmu-miR-742-3p, mmu-miR-704, mmu-miR-3089-5p, mmu-miR-362-3p, mmu-let-7b-5p, mmu-miR-5106, mmu-miR-9-5p, mmu-miR-3473d

microRNA set: ribose phosphate metabolic process (GO:0019693)
